microRNA set: NONHSAG044129
Species: Homo sapiens
Database: miEAA, NPInter precursor

microRNAs (1):
- hsa-mir-24-1
